Organism: Arabidopsis thaliana
Source: Gene Ontology annotations
Aspect: biological process
Evidence codes: IMP mutant phenotype

Genes annotated directly (1):
- AT4G32430 (Pentatricopeptide repeat (PPR) superfamily protein): acts upstream of or within, IMP PMID:27670716

GO term: positive regulation of mitochondrial mRNA catabolic process
Any process that activates or increases the frequency, rate or extent of mitochondrial mRNA catabolic process.
Identifier: GO:1905639
Synonyms: up regulation of mitochondrial mRNA catabolic process; up-regulation of mitochondrial mRNA catabolic process; upregulation of mitochondrial mRNA catabolic process
Parent terms: is a positive regulation of mitochondrial RNA catabolic process; is a positive regulation of mRNA catabolic process; is a regulation of mitochondrial mRNA catabolic process
Regulates: positively regulates mitochondrial mRNA catabolic process
